GO term: quinol-cytochrome-c reductase activity
Species: Candida albicans SC5314
Database: Gene Ontology annotations
Description: Enables the transfer of a solute or solutes from one side of a membrane to the other according to the reaction: a quinol + 2 Fe(III)-cytochrome c = a quinone + 2 Fe(II)-cytochrome c + 2 H+(out).
Identifier: GO:0008121
Parent terms: is a electron transfer activity; is a proton transmembrane transporter activity; is a oxidoreduction-driven active transmembrane transporter activity; is a oxidoreductase activity, acting on diphenols and related substances as donors; is a active monoatomic ion transmembrane transporter activity
Aspect: molecular function
Evidence codes: IBA biological aspect of ancestor; IEA electronic annotation; ISS sequence or structural similarity; NAS non-traceable author statement

Genes annotated directly (2):
- COB: enables, IEA; ISS PMID:11101587; ISS PMID:15449175 | contributes to, IBA
- RIP1 (ubiquinol--cytochrome-c reductase catalytic subunit): enables, NAS PMID:15387822
